impaired coordination
Rattus norvegicus, Rat Genome Database, Mammalian Phenotype annotations

reduced ability to execute integrated movements of muscle

Identifier: MP:0001405
Synonyms: impaired motor coordination
Parent terms: is a abnormal motor coordination/balance
Child terms with annotated genes: impaired limb coordination (3)

Genes whose perturbation gives this phenotype (4):
- Arsb (arylsulfatase B): PMID:21887218
- Slc9a6 (solute carrier family 9 member A6): PMID:34928329
- Galt (galactose-1-phosphate uridylyltransferase): PMID:31845342
- Ube3a (ubiquitin protein ligase E3A): PMID:32066685

Further genes annotated to more specific terms (2):
Cplx1, Htt
